GO term: positive regulation of protein phosphorylation
Species: Danio rerio
Database: Gene Ontology annotations
Description: Any process that activates or increases the frequency, rate or extent of addition of phosphate groups to amino acids within a protein.
Identifier: GO:0001934
Synonyms: positive regulation of protein amino acid phosphorylation; up regulation of protein amino acid phosphorylation; up-regulation of protein amino acid phosphorylation; upregulation of protein amino acid phosphorylation
Parent terms: is a regulation of protein phosphorylation; is a positive regulation of protein modification process; is a positive regulation of phosphorylation
Regulates: positively regulates protein phosphorylation
Child terms with annotated genes: positive regulation of peptidyl-serine phosphorylation (1); positive regulation of protein kinase activity (3)
Aspect: biological process
Evidence codes: IDA direct assay; ISS sequence or structural similarity

Genes annotated directly (2):
- brat1 (BRCA1 associated ATM activator 1): involved in, ISS
- gper1 (G protein-coupled estrogen receptor 1): involved in, IDA PMID:19228597

Further genes annotated to more specific terms (4):
axin1, mad2l2, mrnip, prrc1
